Dermatitis
Homo sapiens, Comparative Toxicogenomics Database

Identifier: MESH:D003872

Marker or mechanism genes (18):
- ITGB2 (integrin subunit beta 2): PMID 9653089
- CXCL12 (C-X-C motif chemokine ligand 12): PMID 27206134
- HLA-DQA1 (major histocompatibility complex, class II, DQ alpha 1): PMID 16836882
- EGF (epidermal growth factor): PMID 27206134
- SHARPIN (SHANK associated RH domain interactor): PMID 19650867
- A: PMID 32937126
- HLA-B (major histocompatibility complex, class I, B): PMID 18007983, 3084782
- EGFR (epidermal growth factor receptor): PMID 27206134
- IL4 (interleukin 4): PMID 31330126
- SYK (spleen associated tyrosine kinase): PMID 33782605
- ZFP36 (ZFP36 zinc finger CCCH-type): PMID 15944294
- FLG (filaggrin): PMID 31330126
- VCAM1 (vascular cell adhesion molecule 1): PMID 27206134
- DSG1 (desmoglein 1): PMID 23974871
- PLA2G4A (phospholipase A2 group IVA): PMID 18287786
- IL13 (interleukin 13): PMID 31330126
- PARP1 (poly(ADP-ribose) polymerase 1): PMID 20561897
- NOD2 (nucleotide binding oligomerization domain containing 2): PMID 19467619
